# Moebius syndrome

Organism: Homo sapiens
Source: Enrichr library Rare Diseases GeneRIF ARCHS4 Predictions
Set type: genes associated with a disease
Resource: https://www.ncbi.nlm.nih.gov/gene/about-generif

Genes (200):
NHLH1, MTND4P20, RP11-451G4.2, FHL3, FSCN1, RPL7P3, CYP2C8, KLHL40, ANGPTL3, TCAP, ATP2A1, TNNI2, KLHL38, MYO18A, MYOG, GPT, TRIM54, TMOD4, PROB1, TMEM38A, MYF6, F9, MAST2, CFL2, CACNA2D1,
LDHD, ABRA, AGL, STBD1, LRRC39, ASB5, ACTN3, ACSM5, SLC22A1, CA3, DUSP13B, PPP1R3C, CLCN1, NAT2, CRAT, BCAR1, YIPF7, APOBEC2, NEB, BIN1, FHL1, PACSIN3, SGCG, RPL3L, CAVIN4,
ABCG8, KIF1C, SPEG, SHISA4, GAMT, CLIC5, FNDC5, TRDN, C8B, TACC2, MAT1A, VGLL2, KLHL41, ADSS1, COX6A2, PGM1, CLTCL1, PRKAG3, CKM, ANKRD23, UNC45B, DBN1, SRL, CASQ1, TNNI1,
TXLNB, MYOM3, SLC2A2, SVIL, RTN2, MGAT4B, TMEM52, SEC16B, GNA11, CFHR5, SMTNL2, PCK1, PPDPFL, PGAM2, SGCA, MYPN, NT5C1A, PKIA, SMCO1, RP11-766F14.2, PPP1R3A, CAP2, ALDH4A1, RP5-966M1.6, PDLIM3,
SLN, TPM2, UGT2B7, PCBP4, DHRS7C, PLG, MBL2, GYS1, ASB2, MYOZ1, MYBPC2, PDE4DIP, UCP3, C10orf71, FITM1, HSPB2-C11orf52, JPH1, TUBB2B, CPB2, PLPP7, CACNA1S, OBSCN, RBM24, CORO6, KIF1B,
LRRC20, SMTNL1, DUSP29, C8A, LMOD2, CAND2, MYL1, CYP2E1, JPH2, KLC1, SCN4A, NR1H4, STK25, SYPL2, TDO2, FBP2, CYP4A11, HP, ITIH4, SEMA6C, UGT1A4, MYLK2, ACTA1, MB, TNNT3,
MYH2, PFKM, CMYA5, MAP4, ENO3, TNNC2, MYL11, PPP1R1A, CAV3, ACHE, CALML6, LSS, C9, NFE2L1, STYXL2, USP13, PERM1, KCNJ12, PYGM, CACNG1, ART1, MYBPC1, XIRP2, AMPD1, DNAJB5,
ITIH1, CYP2C9, TUBA1A, ASB10, SH3BGR, MYOZ3, CACNB1, TNNT1, CFHR4, CRMP1, PEBP4, SLCO1B1, LRRC14B, PFKFB1, NR1I2, MYADML2, ARHGEF10L, HJV, SYNPO, MYH1, ALPK3, MYOT, TNNC1, SYNM, TCEA3
